Disease: combined oxidative phosphorylation deficiency 29
Species: Homo sapiens
Database: GenCC gene-disease validity submissions
Identifier: MONDO:0014781

Genes (1):
- TXN2 (thioredoxin 2): limited (unknown, Labcorp Genetics (formerly Invitae)) PMID:12529397 PMID:18164269; moderate (autosomal recessive, PanelApp Australia) PMID:12529397 PMID:26626369
